# rDNA heterochromatin

Organism: Drosophila melanogaster
Source: Gene Ontology annotations
Aspect: cellular component
Evidence codes: IBA biological aspect of ancestor; ISS sequence or structural similarity

A region of heterochromatin located at the rDNA repeats in a chromosome.

Genes annotated directly (2):
- CG7137 (uncharacterized protein): located in, ISS
- Sirt1 (Sirtuin 1): is active in, IBA

Identifier: GO:0033553
Synonyms: ribosomal DNA heterochromatin
Parent terms: is a heterochromatin
